Compound: BROMAZEPAM
Species: Homo sapiens
Database: DGIdb

Targets (21):
- GABRG3 (gamma-aminobutyric acid type A receptor subunit gamma3): TEND, TdgClinicalTrial
- GABRD (gamma-aminobutyric acid type A receptor subunit delta): TEND, TdgClinicalTrial
- GABRA3 (gamma-aminobutyric acid type A receptor subunit alpha3): TEND, TdgClinicalTrial
- GABRA5 (gamma-aminobutyric acid type A receptor subunit alpha5): TEND, TdgClinicalTrial
- GABRP (gamma-aminobutyric acid type A receptor subunit pi): TEND, TdgClinicalTrial
- CYP1A2 (cytochrome P450 family 1 subfamily A member 2): PharmGKB
- GABRR2 (gamma-aminobutyric acid type A receptor subunit rho2): TEND, TdgClinicalTrial
- GABRA2 (gamma-aminobutyric acid type A receptor subunit alpha2): positive modulator; ChEMBL, TEND, TdgClinicalTrial
- GABRQ (gamma-aminobutyric acid type A receptor subunit theta): TEND, TdgClinicalTrial
- GABRR3 (gamma-aminobutyric acid type A receptor subunit rho3): TEND, TdgClinicalTrial
- GABRA4 (gamma-aminobutyric acid type A receptor subunit alpha4): TEND, TdgClinicalTrial
- GABRG2 (gamma-aminobutyric acid type A receptor subunit gamma2): TEND, TdgClinicalTrial
- GABRE (gamma-aminobutyric acid type A receptor subunit epsilon): TEND, TdgClinicalTrial
- GABRG1 (gamma-aminobutyric acid type A receptor subunit gamma1): TEND, TdgClinicalTrial
- CYP2D6 (cytochrome P450 family 2 subfamily D member 6 (gene/pseudogene)): PharmGKB
- GABRA6 (gamma-aminobutyric acid type A receptor subunit alpha6): TEND, TdgClinicalTrial
- GABRB2 (gamma-aminobutyric acid type A receptor subunit beta2): TEND, TdgClinicalTrial
- GABRB1 (gamma-aminobutyric acid type A receptor subunit beta1): TEND, TdgClinicalTrial
- GABRA1 (gamma-aminobutyric acid type A receptor subunit alpha1): TEND, TdgClinicalTrial
- GABRR1 (gamma-aminobutyric acid type A receptor subunit rho1): TEND, TdgClinicalTrial
- GABRB3 (gamma-aminobutyric acid type A receptor subunit beta3): TEND, TdgClinicalTrial
